Measles virus strain MVi/Florida.USA/19.09 hemagglutinin protein (gene: H)
Homo sapiens, Enrichr library Virus-Host PPI P-HIPSTer 2020

Set type: human proteins that interact, or are predicted to interact, with a virus or viral protein
Resource: http://phipster.org/

Genes (24):
SVEP1, CSMD1, NCR3LG1, TIGIT, TRB, CD96, BTNL8, BCAN, JAML, NECTIN4, CD55, SLAMF8, JAM2, C4BPA, BTNL9, NECTIN3, CD80, HAPLN4, VSIG4, SELP, CD2, CD48, SLAMF1, CD46
